Disease: Charcot-Marie-Tooth disease axonal type 2V
Species: Danio rerio
Database: Alliance of Genome Resources disease annotations
Description: A Charcot-Marie-Tooth disease type 2 that has material basis in heterozygous mutation in the NAGLU gene on chromosome 17q21.
Identifier: DOID:0110178
Synonyms: autosomal dominant Charcot-Marie-Tooth disease type 2V; CHARCOT-MARIE-TOOTH DISEASE, AXONAL, AUTOSOMAL DOMINANT, TYPE 2V; Charcot-Marie-Tooth disease type 2V; Charcot-Marie-Tooth neuropathy, type 2V; CMT2V
Parent terms: is a Charcot-Marie-Tooth disease type 2; is a autosomal dominant disease
Evidence codes: IEA electronic annotation

Associated genes (1):
- naglu (N-acetylglucosaminidase, alpha): implicated via orthology, IEA based on NAGLU (Hsa)
